congenital dyserythropoietic anemia type I
Danio rerio, Alliance of Genome Resources disease annotations

A congenital dyserythropoietic anemia characterized by autosomal recessive inheritance of macrocytic anemia, ineffective erythropoiesis, and secondary hemochromatosis.

Identifier: DOID:0111396
Synonyms: CDA1; CDA I; CDA type 1; CDA type I; Congenital dyserythropoietic anaemia type 1; congenital dyserythropoietic anaemia type I
Parent terms: is a congenital dyserythropoietic anemia
Child terms with annotated genes: congenital dyserythropoietic anemia type Ib (1); congenital dyserythropoietic anemia type Ia (1)
Evidence codes: TAS traceable author statement

Associated genes (1):
- cdan1 (codanin 1): implicated, TAS PMID:34234691

Further genes annotated to more specific terms (1):
- cdin1 (CDAN1 interacting nuclease 1)
